# Dyskeratosis congenita X-linked

Organism: Homo sapiens
Source: Enrichr library Rare Diseases AutoRIF Gene Lists
Set type: genes associated with a disease
Resource: https://amp.pharm.mssm.edu/geneshot/

Genes (46):
GATA1, TSR2, PARN, CFTR, GALE, G6PD, MTR, TP53, NOP10, MYC, CAPS, GAR1, XIAP, DKC1, CTC1, GABRA3, FANCA, CD4, TRUB2, WRAP53, TINF2, NHP2, F9, XG, BCL2L1,
RUVBL1, RTEL1, NAF1, MPP1, SASH1, ACD, BAD, BMF, ST14, SRI, CDKN1B, BGN, RUVBL2, TERT, TRUB1, SH2D1A, SHQ1, TNIP1, PRY, HLA-B, F8
